phospholipid biosynthetic process
Bos taurus, Gene Ontology annotations

The chemical reactions and pathways resulting in the formation of a phospholipid, a lipid containing phosphoric acid as a mono- or diester.

Identifier: GO:0008654
Synonyms: phospholipid anabolism; phospholipid biosynthesis; phospholipid formation; phospholipid synthesis
Parent terms: is a phospholipid metabolic process; is a lipid biosynthetic process; is a organophosphate biosynthetic process
Child terms with annotated genes: dolichyl diphosphate biosynthetic process (1); sphinganine-1-phosphate biosynthetic process (1); sphingomyelin biosynthetic process (10); isopentenyl diphosphate biosynthetic process (5); geranyl diphosphate biosynthetic process (2); geranylgeranyl diphosphate biosynthetic process (5); dolichyl monophosphate biosynthetic process (6); trans, trans-farnesyl diphosphate biosynthetic process (2); glycerophospholipid biosynthetic process (114); dimethylallyl diphosphate biosynthetic process (1); dolichol phosphate mannose biosynthetic process (3)
Aspect: biological process
Evidence codes: IEA electronic annotation

Genes annotated directly: involved in, IEA (14):
AGPAT1, AGPAT2, CDIPT, CEPT1, CHPT1, CRLS1, FITM1, FLVCR1, GPAM, GPAT3, ISYNA1, PIP5K1A, PISD, SELENOI

Further genes annotated to more specific terms (127):
- DEGS1 (delta 4-desaturase, sphingolipid 1)
- PIK3C2G (phosphatidylinositol-4-phosphate 3-kinase catalytic subunit type 2 gamma)
- GGPS1 (geranylgeranyl diphosphate synthase 1)
- PIGN (phosphatidylinositol glycan anchor biosynthesis class N)
- DGKE (diacylglycerol kinase epsilon)
- PIGH (phosphatidylinositol glycan anchor biosynthesis class H)
- LIPH (lipase H)
- CHKA (choline kinase alpha)
- ABHD8 (abhydrolase domain containing 8)
- G1K1P6
- PGAP4 (post-GPI attachment to proteins GalNAc transferase 4)
- APOA1 (apolipoprotein A1)
- ITPKB (inositol-trisphosphate 3-kinase B)
- INPP4A (inositol polyphosphate-4-phosphatase type I A)
- MPPE1 (metallophosphoesterase 1)
- MBOAT7 (membrane bound O-acyltransferase domain containing 7)
- ABHD5 (abhydrolase domain containing 5, lysophosphatidic acid acyltransferase)
- PIGW (phosphatidylinositol glycan anchor biosynthesis class W)
- KDSR (3-ketodihydrosphingosine reductase)
- PIK3CB (phosphatidylinositol-4,5-bisphosphate 3-kinase catalytic subunit beta)
- AGPAT4 (1-acylglycerol-3-phosphate O-acyltransferase 4)
- CERS4 (ceramide synthase 4)
- PTDSS2 (phosphatidylserine synthase 2)
- ETNK2 (ethanolamine kinase 2)
- ATG14 (autophagy related 14)
- PCYT1A (phosphate cytidylyltransferase 1A, choline)
- PIP5KL1 (phosphatidylinositol-4-phosphate 5-kinase like 1)
- PIK3C3 (phosphatidylinositol 3-kinase catalytic subunit type 3)
- PGAP3 (post-GPI attachment to proteins phospholipase 3)
- SGMS1 (sphingomyelin synthase 1)
- CERS5 (ceramide synthase 5)
- PLD2 (phospholipase D2)
- PLCG2 (phospholipase C gamma 2)
- VAC14 (VAC14 component of PIKFYVE complex)
- PIP4K2A (phosphatidylinositol-5-phosphate 4-kinase type 2 alpha)
- PIP4K2C (phosphatidylinositol-5-phosphate 4-kinase type 2 gamma)
- GPAT4 (glycerol-3-phosphate acyltransferase 4)
- NUS1 (NUS1 dehydrodolichyl diphosphate synthase subunit)
- APOA2 (apolipoprotein A2)
- PIGZ (phosphatidylinositol glycan anchor biosynthesis class Z)
- DPM2 (dolichyl-phosphate mannosyltransferase subunit 2, regulatory)
- HYCC1 (hyccin PI4KA lipid kinase complex subunit 1)
- PIK3C2B (phosphatidylinositol-4-phosphate 3-kinase catalytic subunit type 2 beta)
- FIG4 (FIG4 phosphoinositide 5-phosphatase)
- PIK3CG (phosphatidylinositol-4,5-bisphosphate 3-kinase catalytic subunit gamma)
- PIGS (phosphatidylinositol glycan anchor biosynthesis class S)
- LIPI (lipase I)
- FDPS (farnesyl diphosphate synthase)
- SPTLC1 (serine palmitoyltransferase long chain base subunit 1)
- PIGC (phosphatidylinositol glycan anchor biosynthesis class C)
- PEMT (phosphatidylethanolamine N-methyltransferase)
- PI4K2B (phosphatidylinositol 4-kinase type 2 beta)
- LOC100297709 (patatin-like phospholipase domain containing 3)
- LPCAT3 (lysophosphatidylcholine acyltransferase 3)
- PIGB (phosphatidylinositol glycan anchor biosynthesis class B)
- PITPNC1 (phosphatidylinositol transfer protein cytoplasmic 1)
- PIGU (phosphatidylinositol glycan anchor biosynthesis class U)
- PI4KB (phosphatidylinositol 4-kinase beta)
- PIGA (phosphatidylinositol glycan anchor biosynthesis class A)
- PCYT1B (phosphate cytidylyltransferase 1B, choline)
- DGKZ (diacylglycerol kinase zeta)
- PIGX (phosphatidylinositol glycan anchor biosynthesis class X)
- A0A3Q1MBJ2
- CERT1 (ceramide transporter 1)
- SPHK2 (sphingosine kinase 2)
- DPM1 (dolichyl-phosphate mannosyltransferase subunit 1, catalytic)
- PIGM (phosphatidylinositol glycan anchor biosynthesis class M)
- E1B8W6
- IP6K2 (inositol hexakisphosphate kinase 2)
- SRD5A3 (steroid 5 alpha-reductase 3)
- PIGG (phosphatidylinositol glycan anchor biosynthesis class G)
- DGKG (diacylglycerol kinase gamma)
- CDS1 (CDP-diacylglycerol synthase 1)
- PCYT2 (phosphate cytidylyltransferase 2, ethanolamine)
- ETNK1 (ethanolamine kinase 1)
- PTDSS1 (phosphatidylserine synthase 1)
- IMPA2 (inositol monophosphatase 2)
- PIGY (phosphatidylinositol glycan anchor biosynthesis class Y)
- PIGV (phosphatidylinositol glycan anchor biosynthesis class V)
- PIGF (phosphatidylinositol glycan anchor biosynthesis class F)
- HYCC2 (hyccin PI4KA lipid kinase complex subunit 2)
- LPCAT2 (lysophosphatidylcholine acyltransferase 2)
- ITPKC (inositol-trisphosphate 3-kinase C)
- MTMR3 (myotubularin related protein 3)
- PGS1 (phosphatidylglycerophosphate synthase 1)
- SPTSSA (serine palmitoyltransferase small subunit A)
- PIGO (phosphatidylinositol glycan anchor biosynthesis class O)
- PI4K2A (phosphatidylinositol 4-kinase type 2 alpha)
- PIP5K1C (phosphatidylinositol-4-phosphate 5-kinase type 1 gamma)
- ALOX15 (arachidonate 15-lipoxygenase)
- TAMM41 (TAM41 mitochondrial translocator assembly and maintenance homolog)
- MTMR4 (myotubularin related protein 4)
- ABHD4 (abhydrolase domain containing 4, N-acyl phospholipase B)
- IDI1 (isopentenyl-diphosphate delta isomerase 1)
- PIP4K2B (phosphatidylinositol-5-phosphate 4-kinase type 2 beta)
- PGAP2 (post-GPI attachment to proteins 2)
- CDS2 (CDP-diacylglycerol synthase 2)
- MVD (mevalonate diphosphate decarboxylase)
- PIK3CD (phosphatidylinositol-4,5-bisphosphate 3-kinase catalytic subunit delta)
- CHKB (choline kinase beta)
- SGMS2 (sphingomyelin synthase 2)
- MVK (mevalonate kinase)
- PMVK (phosphomevalonate kinase)
- PIGL (phosphatidylinositol glycan anchor biosynthesis class L)
- DGKI (diacylglycerol kinase iota)
- DGKA (diacylglycerol kinase alpha)
- PIK3R1 (phosphoinositide-3-kinase regulatory subunit 1)
- DGKD (diacylglycerol kinase delta)
- HDHD5 (haloacid dehalogenase like hydrolase domain containing 5)
- IMPA1 (inositol monophosphatase 1)
- PNPLA3 (patatin like domain 3, 1-acylglycerol-3-phosphate O-acyltransferase)
- PIK3CA (phosphatidylinositol-4,5-bisphosphate 3-kinase catalytic subunit alpha)
- DOLK (dolichol kinase)
- DGKQ (diacylglycerol kinase theta)
- PI4KA (phosphatidylinositol 4-kinase alpha)
- PIK3C2A (phosphatidylinositol-4-phosphate 3-kinase catalytic subunit type 2 alpha)
- ARV1 (ARV1 homolog, fatty acid homeostasis modulator)
- PIGQ (phosphatidylinositol glycan anchor biosynthesis class Q)
- DPM3 (dolichyl-phosphate mannosyltransferase subunit 3, regulatory)
- PLD1 (phospholipase D1)
- CWH43 (cell wall biogenesis 43 C-terminal homolog)
- HMGCR (3-hydroxy-3-methylglutaryl-CoA reductase)
- OSBP (oxysterol binding protein)
- PIGK (phosphatidylinositol glycan anchor biosynthesis class K)
- DGKK (diacylglycerol kinase kappa)
- UVRAG (UV radiation resistance associated)
- INPP4B (inositol polyphosphate-4-phosphatase type II B)
